Organism: Mus musculus
Source: Enrichr library miRTarBase 2017
Set type: experimentally supported targets of a microRNA
Resource: http://mirtarbase.mbc.nctu.edu.tw/

Genes (9):
Abcb11, Banp, Comt, F10, Gfpt1, Pdxdc1, Trmt11, Uggt1, Zmiz1

Set: mmu-miR-1905
